SLC6A13 (Homo sapiens): relations recorded in curated interaction databases

SLC6A13 interacts with APBB2 (IntAct) [PMID 32814053]; ATXN1 (IntAct/BioGRID) [PMID 23275563, 32814053]; FGFR3 (IntAct) [PMID 32814053]; HSPB1 (IntAct) [PMID 32814053]; KIF1B (IntAct) [PMID 32814053]; PSEN2 (IntAct) [PMID 32814053]; RNF11 (IntAct) [PMID 32814053]; TRIM55 (BioGRID) [PMID 31391242]; TRIM63 (BioGRID) [PMID 31391242].